LINC01822
Homo sapiens, Enrichr library lncHUB lncRNA Co-Expression

Set type: genes whose expression correlates most with the named gene across public RNA-seq samples
Resource: https://amp.pharm.mssm.edu/lnchub/

Genes (100):
- ALX1 (ALX homeobox 1)
- ANXA5 (annexin A5)
- AP1S2 (adaptor related protein complex 1 subunit sigma 2)
- ATM (ATM serine/threonine kinase)
- ATP10A (ATPase phospholipid transporting 10A (putative))
- ATP6V0A2 (ATPase H+ transporting V0 subunit a2)
- BIN3 (bridging integrator 3)
- BTN2A2 (butyrophilin subfamily 2 member A2)
- C10orf90 (chromosome 10 open reading frame 90)
- CALU (calumenin)
- CD63 (CD63 molecule)
- CDK2 (cyclin dependent kinase 2)
- CLCN7 (Cl-/H+ antiporter 7)
- CNIH3 (cornichon family AMPA receptor auxiliary protein 3)
- CTSL (cathepsin L)
- CXorf51A (chromosome X open reading frame 51A)
- CXorf51B (chromosome X open reading frame 51B)
- CYTH3 (cytohesin 3)
- EIF2B1 (eukaryotic translation initiation factor 2B subunit alpha)
- EN2 (engrailed homeobox 2)
- ENTHD1 (ENTH domain containing 1)
- EPG5 (ectopic P-granules 5 autophagy tethering factor)
- FAM186A (family with sequence similarity 186 member A)
- FARP2 (FERM, ARH/RhoGEF and pleckstrin domain protein 2)
- FCRLA (Fc receptor like A)
- FMN1 (formin 1)
- GAS2L3 (growth arrest specific 2 like 3)
- GPR137B (G protein-coupled receptor 137B)
- GPR150 (G protein-coupled receptor 150)
- GPR85 (G protein-coupled receptor 85)
- GYPC (glycophorin C (Gerbich blood group))
- HPS4 (HPS4 biogenesis of lysosomal organelles complex 3 subunit 2)
- IL5 (interleukin 5)
- KLF14 (KLF transcription factor 14)
- MAGEC1 (MAGE family member C1)
- MAGEC2 (MAGE family member C2)
- MDFIC2 (MyoD family inhibitor domain containing 2)
- MIA (MIA SH3 domain containing)
- MIA-RAB4B (MIA-RAB4B readthrough (NMD candidate))
- MIMS1 (mitochondrial inner membrane structural 1)
- MITF (melanocyte inducing transcription factor)
- MOSMO (modulator of smoothened)
- MYO5A (myosin VA)
- NPC1 (NPC intracellular cholesterol transporter 1)
- OR2C3 (olfactory receptor family 2 subfamily C member 3)
- OR2T11 (olfactory receptor family 2 subfamily T member 11)
- OR4F15 (olfactory receptor family 4 subfamily F member 15)
- OSTM1 (osteoclastogenesis associated transmembrane protein 1)
- PHACTR1 (phosphatase and actin regulator 1)
- PIGF (phosphatidylinositol glycan anchor biosynthesis class F)
- PLOD3 (procollagen-lysine,2-oxoglutarate 5-dioxygenase 3)
- PMEL (premelanosome protein)
- PRAMEF13 (PRAME family member 13)
- PRDM7 (PR/SET domain 7)
- PRDM9 (PR/SET domain 9)
- PRKD3 (protein kinase D3)
- PRSS37 (serine protease 37)
- QPCT (glutaminyl-peptide cyclotransferase)
- RHOQ (ras homolog family member Q)
- RILPL1 (Rab interacting lysosomal protein like 1)
- RIMOC1 (RAB7A interacting MON1-CCZ1 complex subunit 1)
- SDCBP (syndecan binding protein)
- SERPINE2 (serpin family E member 2)
- SH2B3 (SH2B adaptor protein 3)
- SLAMF9 (SLAM family member 9)
- SLC20A1 (solute carrier family 20 member 1)
- SLC24A5 (solute carrier family 24 member 5)
- SLC35B4 (solute carrier family 35 member B4)
- SLC45A2 (solute carrier family 45 member 2)
- SLC5A4 (solute carrier family 5 member 4)
- SLC6A15 (solute carrier family 6 member 15)
- SNCA (synuclein alpha)
- SOX10 (SRY-box transcription factor 10)
- SPACA3 (sperm acrosome associated 3)
- SPATS1 (spermatogenesis associated serine rich 1)
- ST3GAL6 (ST3 beta-galactoside alpha-2,3-sialyltransferase 6)
- STAT2 (signal transducer and activator of transcription 2)
- STC1 (stanniocalcin 1)
- STX7 (syntaxin 7)
- TBC1D7 (TBC1 domain family member 7)
- TDRD3 (tudor domain containing 3)
- TEX48 (testis expressed 48)
- TP53TG3 (TP53 target 3)
- TP53TG3B (TP53 target 3B)
- TP53TG3C (TP53 target 3C)
- TP53TG3D (TP53 target 3D)
- TP53TG3E (TP53 target 3 family member E)
- TP53TG3F (TP53 target 3 family member F)
- TRIM64 (tripartite motif containing 64)
- TRIM64B (tripartite motif containing 64B)
- TRIM64C (tripartite motif containing 64C)
- TRPM1 (transient receptor potential cation channel subfamily M member 1)
- TRPV2 (transient receptor potential cation channel subfamily V member 2)
- TTL (tubulin tyrosine ligase)
- UCN2 (urocortin 2)
- VAT1 (vesicle amine transport 1)
- ZC3H11D (zinc finger CCCH-type containing 11D)
- ZFYVE16 (zinc finger FYVE-type containing 16)
- ZNF280A (zinc finger protein 280A)
- ZNF622 (zinc finger protein 622)
